Organism: Canis lupus familiaris
Source: Gene Ontology annotations
Aspect: biological process
Evidence codes: IEA electronic annotation

Genes annotated directly (1):
- MYOCD (myocardin): involved in, IEA

GO term: urinary bladder development
The process whose specific outcome is the progression of the urinary bladder over time, from its formation to the mature structure. The urinary bladder is an elastic, muscular sac situated in the anterior part of the pelvic cavity in which urine collects before excretion.
Identifier: GO:0060157
Parent terms: is a animal organ development; part of renal system development
